Organism: Rattus norvegicus
Source: Alliance of Genome Resources disease annotations
Evidence codes: IEA electronic annotation

Associated genes (8):
- Efl1 (elongation factor like GTPase 1): implicated via orthology, IEA based on EFL1 (Hsa), RIA1 (Sce)
- Eif6 (eukaryotic translation initiation factor 6): implicated via orthology, IEA based on TIF6 (Sce)
- Eif6-ps1 (eukaryotic translation initiation factor 6, pseudogene 1): implicated via orthology, IEA based on TIF6 (Sce)
- Pes1 (pescadillo ribosomal biogenesis factor 1): implicated via orthology, IEA based on pes1 (Dre)
- Rpl3 (ribosomal protein L3): implicated via orthology, IEA based on rpl3 (Dre)
- Sbds (Sbds, ribosome maturation factor): implicated via orthology, IEA based on SBDS (Hsa), SDO1 (Sce), Sbds (Dme), Sbds (Mmu), sbds (Dre); IEA based on SBDS (Hsa)
- Serpini2 (serpin family I member 2): implicated via orthology, IEA based on Serpini2 (Mmu)
- Srp54a (signal recognition particle 54A): implicated via orthology, IEA based on srp54 (Dre)

Disease: Shwachman-Diamond syndrome
A syndrome characterized by exocrine pancreatic insufficiency, bone marrow failure and skeletal abnormalities.
Identifier: DOID:0060479
Synonyms: congenital lipomatosis of pancreas; metaphyseal chondrodysplasia, Shwachman type; pancreatic insufficiency and bone marrow dysfunction; SDS; SDS1; Shwachman-Bodian-Diamond syndrome
Parent terms: is a metaphyseal dysplasia; is a exocrine pancreatic insufficiency; is a lipomatosis; is a Congenital Bone Marrow Failure Syndromes
